Organism: Homo sapiens
Source: Harmonizome dataset Phosphosite Textmining Biological Term Annotations
Set type: biological term
Association: protein-biological term associations by occurrence of biological term in abstracts of publications describing phosphosite on protein
Measurement: association by text-mining

Genes (131):
IKBKB, GABRG2, KRT8, GRIN2C, FCGR2B, TRPC3, SNAPIN, AP2M1, GSK3A, GATA1, ACP1, SRC, MAPK9, CREB1, CTTN, MAPK3, CCND1, LEPR, PLN, BCAR1, BAIAP2, PLCB3, GABRB2, PTPRA, KCNJ11,
KCNB1, TP53, FXYD1, CAMK2A, ARHGAP35, NCOA6, PLCG1, MYL12B, PAK1, PTK2B, NOS2, PIM1, GABBR2, ATF1, EPN1, FADD, RAF1, REPS2, ARRB1, MINK1, MVB12A, STAT5B, PRKCD, TH, LCK,
SPTAN1, NCF1, CAMK4, GNAZ, GABRB3, GRIN2B, SIVA1, CASR, SLAMF1, AP2B1, GRIN1, IL6ST, RB1, CD5, PITPNA, CACNA1B, EZR, AKT1, CFLAR, NR1I2, SPHK1, RGS13, GJA1, PTPN11, EGFR,
PPP1R1B, SH3BP2, USP8, NCOA1, BCL10, GSK3B, KCNK18, STAT3, ZAP70, SIKE1, MAP2K1, HCLS1, PGR, RGS2, PLA2G4A, CSF2RB, AQP2, GAREM1, LAT2, CASP2, NFKBIA, PRKD1, GRIN2A, LAT, BAD,
NR4A1, FLT4, CHUK, FYN, PAG1, PRKACA, INSR, SCN5A, IFNAR2, MAPK14, OPRD1, RPS6KA1, CEACAM1, STAT1, MAPK1, MITF, LRP1, TFRC, LIFR, DBNL, SMAD2, NOS3, STAT5A, DOK1, VDR,
MAPK8, GRIA1, BTK, SLC12A3, FTH1, GRIA2

Gene set: receptor-mediated
